lissencephaly 1
Homo sapiens, Alliance of Genome Resources disease annotations

A lissencephaly characterized by an abnormally thick cortex, reduced or abnormal lamination, and diffuse neuronal heterotopia that has material basis in heterozygous mutation in the PAFAH1B1 gene on chromosome 17p13.3.

Identifier: DOID:0112237
Synonyms: ILS; LIS1; LISSENCEPHALY, CLASSIC; LISSENCEPHALY DUE TO LIS1 MUTATION; LISSENCEPHALY SEQUENCE, ISOLATED; PAFAH1B1-related lissencephaly
Parent terms: is a lissencephaly; is a autosomal dominant disease
Evidence codes: IAGP association of genotype and phenotype

Associated genes (1):
- PAFAH1B1 (platelet activating factor acetylhydrolase 1b regulatory subunit 1): implicated, IAGP
